collagen 6-related myopathy
Homo sapiens, GenCC gene-disease validity submissions

Identifier: MONDO:0100225

Genes (3):
- COL6A2 (collagen type VI alpha 2 chain): definitive (autosomal recessive, ClinGen) PMID:7768905 PMID:9334230; definitive (autosomal dominant, ClinGen) PMID:7768905 PMID:8618682
- COL6A1 (collagen type VI alpha 1 chain): definitive (autosomal recessive, ClinGen) PMID:7768905 PMID:9334230; definitive (autosomal dominant, ClinGen) PMID:7768905 PMID:8782832
- COL6A3 (collagen type VI alpha 3 chain): definitive (autosomal recessive, ClinGen) PMID:7768905 PMID:9334230; definitive (autosomal dominant, ClinGen) PMID:7768905 PMID:9334230
